GO term: regulation of body fluid levels
Species: Mus musculus
Database: Gene Ontology annotations
Description: Any process that modulates the levels of body fluids.
Identifier: GO:0050878
Parent terms: is a regulation of biological quality
Child terms with annotated genes: body fluid secretion (75); hemostasis (129); regulation of urine volume (31); regulation of saliva secretion (8); multicellular organismal-level water homeostasis (29); regulation of mucus secretion (17); regulation of pancreatic juice secretion (8); regulation of hemostasis (71); regulation of lactation (24); regulation of renal water transport (1)
Aspect: biological process
Further genes annotated only to more specific terms: 336
Evidence codes: IEA electronic annotation; IMP mutant phenotype; ISO sequence orthology

Genes annotated directly (7):
- Clcnka (chloride channel, voltage-sensitive Ka): acts upstream of or within, IMP PMID:11133517
- Ephb2 (Eph receptor B2): involved in, IMP PMID:10839360; IEA
- Pdss2 (prenyl (solanesyl) diphosphate synthase, subunit 2): acts upstream of or within, IMP PMID:5098070
- Apln (apelin): involved in, ISO
- Scnn1a (sodium channel, nonvoltage-gated 1 alpha): involved in, ISO
- Heg1 (heart development protein with EGF-like domains 1): acts upstream of or within, IMP PMID:19151727
- Aplnr (apelin receptor): involved in, ISO; IEA

Genes annotated directly: involved in, IEA (6):
F10, F2, F7, Npr3, Proz, Ptger3
